Nifedipine Action Pathway
Homo sapiens, PathWhiz, Enrichment Map gene sets

Identifier: PW000394

Genes (47):
- ABCC8 (ATP binding cassette subfamily C member 8)
- ABCC9 (ATP binding cassette subfamily C member 9)
- ADRB1 (adrenoceptor beta 1)
- ALG10B (ALG10 alpha-1,2-glucosyltransferase B)
- ATP1A1 (ATPase Na+/K+ transporting subunit alpha 1)
- ATP1A2 (ATPase Na+/K+ transporting subunit alpha 2)
- ATP1A3 (ATPase Na+/K+ transporting subunit alpha 3)
- ATP1A4 (ATPase Na+/K+ transporting subunit alpha 4)
- ATP1B1 (ATPase Na+/K+ transporting subunit beta 1)
- ATP1B2 (ATPase Na+/K+ transporting subunit beta 2)
- ATP1B3 (ATPase Na+/K+ transporting subunit beta 3)
- ATP1B4 (ATPase Na+/K+ transporting family member beta 4)
- ATP2A2 (ATPase sarcoplasmic/endoplasmic reticulum Ca2+ transporting 2)
- CACNA1C (calcium voltage-gated channel subunit alpha1 C)
- CACNA1G (calcium voltage-gated channel subunit alpha1 G)
- CACNA1H (calcium voltage-gated channel subunit alpha1 H)
- CACNA2D2 (calcium voltage-gated channel auxiliary subunit alpha2delta 2)
- CACNB1 (calcium voltage-gated channel auxiliary subunit beta 1)
- CHRM2 (cholinergic receptor muscarinic 2)
- DLG1 (discs large MAGUK scaffold protein 1)
- FXYD2 (FXYD domain containing ion transport regulator 2)
- HCN4 (hyperpolarization activated cyclic nucleotide gated potassium channel 4)
- KCNA5 (potassium voltage-gated channel subfamily A member 5)
- KCND3 (potassium voltage-gated channel subfamily D member 3)
- KCNE1 (potassium voltage-gated channel subfamily E regulatory subunit 1)
- KCNE2 (potassium voltage-gated channel subfamily E regulatory subunit 2)
- KCNH2 (potassium voltage-gated channel subfamily H member 2)
- KCNIP2 (potassium voltage-gated channel interacting protein 2)
- KCNJ11 (potassium inwardly rectifying channel subfamily J member 11)
- KCNJ2 (potassium inwardly rectifying channel subfamily J member 2)
- KCNJ3 (potassium inwardly rectifying channel subfamily J member 3)
- KCNJ4 (potassium inwardly rectifying channel subfamily J member 4)
- KCNJ5 (potassium inwardly rectifying channel subfamily J member 5)
- KCNJ8 (potassium inwardly rectifying channel subfamily J member 8)
- KCNK1 (potassium two pore domain channel subfamily K member 1)
- KCNQ1 (potassium voltage-gated channel subfamily Q member 1)
- PLN (phospholamban)
- PRKACA (protein kinase cAMP-activated catalytic subunit alpha)
- PRKAR1A (protein kinase cAMP-dependent type I regulatory subunit alpha)
- RYR2 (ryanodine receptor 2)
- SCN5A (sodium voltage-gated channel alpha subunit 5)
- SLC8A1 (solute carrier family 8 member A1)
- SNTA1 (syntrophin alpha 1)
- SNTB1 (syntrophin beta 1)
- SNTB2 (syntrophin beta 2)
- TPM1 (tropomyosin 1)
- TPM2 (tropomyosin 2)
